# embryonic visceral muscle cell

Organism: Drosophila melanogaster
Source: Alliance of Genome Resources curated wild-type expression

Muscle cell of a visceral muscle of the embryo.

Genes expressed here (10):
- Galphao (G protein alpha subunit o): (embryonic stage 13, RNA in situ) PMID:10352022; (embryonic stage 16, RNA in situ) PMID:10352022; 3 more
- Ilk (Integrin linked kinase): (embryonic stage 13, RNA in situ) PMID:11238456; (embryonic stage 16, RNA in situ) PMID:11238456; 2 more
- spg (sponge): (embryonic stage 13, RNA in situ) PMID:21283588; (embryonic stage 13, immunohistochemistry) PMID:21283588
- Vrp1 (Verprolin 1): (embryonic stage 11, immunohistochemistry) PMID:17419995; (embryonic stage 13, immunohistochemistry) PMID:17419995; 6 more
- galectin (galectin): (embryonic stage 13, northern) PMID:11809773; (embryonic stage 14, northern) PMID:11809773; 1 more
- mir-1 (mir-1 stem loop): (embryonic stage 13, RNA in situ) PMID:16166373
- mib2 (mind bomb 2): (embryonic stage 15, RNA in situ) PMID:17954605; (embryonic stage 16, RNA in situ) PMID:17954605; 4 more
- tey (teyrha-meyrha): (embryonic stage 15, in situ reporter) PMID:20708593
- Eglp4 (Entomoglyceroporin 4): (embryonic stage 17, RNA in situ) PMID:15800049
- Mef2 (Myocyte enhancer factor 2): (embryonic stage 12, in situ reporter) PMID:10545248; (embryonic stage 13, in situ reporter) PMID:10545248; 2 more

Further genes annotated to more specific terms (1):
twi

Identifier: FBbt:00005653
Parent terms: is a visceral muscle cell; part of presumptive embryonic/larval muscle system
Child terms with annotated genes: embryonic esophageal muscle cell (1)
